polar cataract
Homo sapiens, Harmonizome dataset HPO Gene-Disease Associations

A type of Congenital cataract in which the opacities occupy the subcapsular cortex at the anterior or posterior pole of the lens. (Human Phenotype Ontology, HP_0010696)

Link: http://compbio.charite.de/hpoweb/showterm?id=HP:0010696
Set type: phenotype
Association: gene-phenotype associations by mapping disease genes to disease phenotypes
Measurement: association by data aggregation

Genes (22):
NF2, FZD4, OAT, CNBP, RBP3, ITM2B, COL4A3, ABHD12, IMPG2, FOXE3, HSF4, ZBTB20, PITX3, PEX5, EPHA2, ALMS1, OFD1, ABHD5, CRYAB, ADAMTS18, LRP5, CHMP4B
